Organism: Mus musculus
Source: Gene Ontology annotations
Aspect: molecular function
Evidence codes: IEA electronic annotation; ISO sequence orthology; ISS sequence or structural similarity

Genes annotated directly (1):
- Slc38a5 (solute carrier family 38, member 5): enables, ISS; ISO; IEA

GO term: neutral amino acid, sodium:proton antiporter activity
Enables the transfer of a solute or solutes from one side of a membrane to the other according to the reaction: H+(in) + amino acid(out) + Na+(out) = H+(out) + amino acid(in) + Na+(in).
Identifier: GO:0140893
Synonyms: amino acid-coupled Na+/H+ exchanger activity
Parent terms: is a sodium:proton antiporter activity
